ZNF660 (zinc finger protein 660)
Homo sapiens, ChEA3 tissue library, other lower GI

Content: genes co-expressed with the factor in samples of this tissue

Co-expressed genes (300):
SCAF11, FZD3, PHIP, MRE11, ZNF678, ZNF254, ATRX, ZFYVE16, PCM1, ZNF43, MATR3, ASB4, PUS7L, ZNF594, G2E3, ZNF93, PTBP2, CEP85L, CHML, ZNF638, PPIP5K2, RIF1, TAS2R64P, ZNF680, USP37,
ZNF37A, XRCC2, ZNF441, SUV39H2, PIAS2, SMC6, LECT2, ZBTB37, ALG10B, ATF7IP, TOGARAM1, SENP6, ACVR2B, BCLAF1, ZNF644, MIB1, ZNF709, ZNF736, HECTD2, ZNF37BP, BRWD1, RBM26, MTF2, SP4, APLF,
TUT4, N4BP2L2, RFX3, CHD1, ZMYM2, HACE1, USP45, PCNX4, ZNF484, REST, GPR137C, OR11A1, ZNF354C, ICE2, ZNF84, DCP2, CDH12P2, ZNF300, TRIM13, UGGT2, TRIM33, RO60, PTPN4, TAS2R31, LRP6,
ZPBP2, DZIP3, TPRXL, GCFC2, TEX35, AP000866.1, AC073052.1, RUFY3, BNIP3P40, ZNF148, FANCM, AC000367.1, PIBF1, ZNF493, TRIM23, GGNBP1, SMAD5, ZDHHC15, TAS2R14, AL596220.1, ZNF480, SESN3, GCSAML, RFTN2, ZNF510,
SLC39A10, ZNF780B, CASD1, RP11-536C10.3, TAS2R19, ZNF451, TAS2R15P, PYGO1, TCF4, PCDHB12, RP11-780M14.1, ZGRF1, EFCAB7, CLHC1, RC3H1, KCNV1, DNTTIP2, EVI5, ATM, ANGEL2, ZNF624, LINS1, PPM1L, RUFY2, PTAR1,
EIF4E, CCDC14, ZNF519, MMS22L, AEBP2, TECRL, B3GAT1, TMEM106B, KANSL1L, GEN1, CTDSPL2, ZNF107, NAA25, KLHL7, TRDMT1, ZNF184, SMARCAD1, MRPL42, E2F5, ZNF85, EEF1AKMT2, CPSF6, NAA16, DNM1L, ZNF81,
TAS2R20, ZNF207, TIA1, U2SURP, PHC3, SUPT20H, MAP4K3, NSD3, XPO1, STK3, UBE3A, MTX3, ZYG11B, TOP2B, ZNF292, RP11-749H20.3, ADAM22, CLOCK, CCDC88A, NKTR, CTTNBP2, DYNC2H1, TRA2B, AKAP11, SPATA6,
WDR36, ZNF280D, ZMYM1, TET2, HFM1, HTRA4, MPHOSPH9, KIAA0825, RNF138, MLH3, ZNF721, GPBP1, DELEC1, MAP3K1, ZNF248, PIK3C3, S100PBP, GTF3C3, DNAH14, TRPS1, RP11-382A20.3, CBR4, MON2, ZNF195, TRMT11,
AGO3, PRDM5, PHF20L1, MICU3, MTBP, APPL1, PDS5B, BNIP3P26, NLGN1, CRYZP1, TRNT1, TPR, PRMT3, DGKH, MRPS30, TRIP11, TBL1XR1, THOC2, ABCA11P, CARF, XPO4, ZBTB41, WDR3, OSBPL8, SP3,
CAPS2, ZDHHC17, PWWP2A, ATP11C, IPO11, KRR1P1, KRABD5, RP11-342L8.2, RANBP2, ZBTB44, ZNF627, ZNF260, OXR1, ZNF92, SHPRH, HOOK3, RGR, KATNAL1, HECTD1, WDR35, APPBP2, ZNF491, THOC1, PTPDC1, TIGD7,
INPP5F, CNOT7, MED13, TAF2, ZNF141, NHLRC2, ZFP1, TMC2, CENPI, HLTF, RICTOR, NEDD1, PAPOLG, ETAA1, GNPDA2, SPATA7, EPM2AIP1, MIS18BP1, ZNF100, UBA6, AC007000.10, PDE6C, PABPC4L, SMAD4, MTAP,
VNN3P, NUP58, SKIC3, ZNF17, ZBED8, SPRED1, ZNF117, USP33, PRPF40A, WFDC11, CEP83, CEP43, SCAI, ZNF25, SNX13, GPR180, CEP78, SFPQ, TASOR, TAS2R30, IFNW1, RIOK2, N4BP2, RP11-437B10.1, MARCHF7
